cytoplasmic replisome
Escherichia coli K-12, Gene Ontology annotations

A multi-component enzymatic machine at the cytoplasmic replication fork, which mediates DNA replication. Includes DNA primase, DNA polymerase, DNA helicase, and other proteins.

Identifier: GO:0043600
Synonyms: prokaryotic replisome
Parent terms: is a replisome; part of cytoplasmic replication fork
Aspect: cellular component
Evidence codes: EXP inferred from experiment

Genes annotated directly (1):
- rep (ATP-dependent DNA helicase Rep): part of, EXP PMID:19941825
